# negative regulation of heart rate (GO:0010459)

Organism: Homo sapiens
Source: miEAA, GO Annotations indirect mature

microRNAs (38):
hsa-miR-148b-3p, hsa-miR-26b-5p, hsa-miR-6750-5p, hsa-miR-24-3p, hsa-miR-142-3p, hsa-miR-18b-5p, hsa-miR-4789-5p, hsa-miR-6839-5p, hsa-miR-548n, hsa-miR-1299, hsa-miR-5580-3p, hsa-miR-3171, hsa-miR-5196-5p, hsa-miR-4735-3p, hsa-miR-34a-5p, hsa-miR-1185-2-3p, hsa-let-7f-1-3p, hsa-let-7f-2-3p, hsa-miR-4747-5p, hsa-miR-548p, hsa-miR-1468-3p, hsa-miR-18a-5p, hsa-miR-5584-5p, hsa-miR-124-3p, hsa-miR-375-3p,
hsa-miR-6822-5p, hsa-miR-1185-1-3p, hsa-miR-4782-5p, hsa-let-7a-3p, hsa-miR-378j, hsa-miR-1-3p, hsa-miR-516b-5p, hsa-let-7b-3p, hsa-miR-98-3p, hsa-miR-5706, hsa-miR-9500, hsa-miR-892c-5p, hsa-miR-4708-3p
